(D-Phe7)-?-MSH (trifluoroacetate salt)
Homo sapiens, Probes & Drugs

Targets (4):
- MC1R (melanocortin 1 receptor): biochemical pActivity 8.97
- MC3R (melanocortin 3 receptor): biochemical pActivity 7.3
- MC4R (melanocortin 4 receptor): biochemical pActivity 7.41
- MC5R (melanocortin 5 receptor): biochemical pActivity 6.25
